Fatty acid synthase (FASN)
Therapeutic Target Database, successful target

Gene: FASN
Synonyms: Yeast fatty acid synthase; Fatty-acyl-CoA synthase; Fatty acyl-CoA synthetase enzyme; FAS
Class: Acyltransferase
EC number: EC 2.3.1.85
Function: Fatty acid synthetase catalyzes the formation of long-chain fatty acids from acetyl-CoA, malonyl-CoA and NADPH. This multifunctional protein has 7 catalytic activities as an acyl carrier protein.

Drugs by highest clinical status
Approved: Cerulenin (inhibitor)
Phase 3: Epigallocatechin gallate (inhibitor)
Phase 2: TVB-2640 (inhibitor); TVB-2640
Preclinical: FAS1 (inhibitor); FSA2 (inhibitor)
Investigative: GSK2194069 (inhibitor); MT-061 (inhibitor); Anti-Fas mabs; MG-28 (inhibitor); 4-hydroxy-8-nitro-3-phenylquinolin-2(1H)-one (inhibitor); 4-hydroxy-6-nitro-3-phenylquinolin-2(1H)-one (inhibitor); FAS-031 (inhibitor); C75 (inhibitor); 2-Hexadecynoic acid (inhibitor); GALLOCATECHIN GALLATE (inhibitor); 3,7,3',4'-TETRAHYDROXYFLAVONE (inhibitor); (-)-CATECHINGALLATE (inhibitor); biochanin A (inhibitor); MORIN (inhibitor)
